# glucose metabolic process (GO:0006006)

Organism: Caenorhabditis elegans
Source: WormEnrichr library GO Biological Process AutoRIF
Set type: genes linked to the term through PubMed papers that mention both

Genes (17):
clk-1, ugt-22, daf-2, sir-2.1, hsp-16.2, fat-7, fat-6, skn-1, mdt-15, gspd-1, idh-1, daf-16, nas-37, aak-2, eat-2, glod-4, age-1
